Organism: Homo sapiens
Source: Enrichr library DisGeNET
Set type: genes associated with a disease
Resource: https://www.disgenet.org

Genes (66):
ADD3 AIMP1 ALDH3A2 ALS2 ATXN10 ATXN2 ATXN3 ATXN7 ATXN8 ATXN8OS BCAP31 BSCL2 CLPB COA8 CTC1 CYP27A1 DNAJC6 DNM1L ERLIN2 FBXO7 FUS GAN GBE1 GM2A GRM1
HYCC1 IDUA KCNC3 KIF1B KIF5A L2HGDH LMNB1 LOC107984055 LY6E MAD2L1BP MAPT MORC2 NAGA NALCN OPN1MW OPN1MW2 OPN1MW3 PANK2 PEX7 PHYH PLA2G6 PLEKHG4 PLP1 PRKRA SACS
SCN1B SETX SIGMAR1 SLC12A5 SLC25A15 SLC6A3 SNORD118 SOX10 SPG11 SQSTM1 SURF1 SYNJ1 TBP TTPA VPS13C VWA3B

Gene set: Pyramidal sign
